Glycogen storage disease type 0
Homo sapiens, Enrichr library Rare Diseases GeneRIF Gene Lists

Set type: genes associated with a disease
Resource: https://www.ncbi.nlm.nih.gov/gene/about-generif

Genes (24):
AMPD1, GYS2, GALC, SLC2A4, ACE, G6PD, CPT2, PYGM, SLC37A4, GAA, G6PC1, NFE2L2, UGT1A1, GBA1, MSTN, SLC16A4, GLA, GBE1, AGL, ACTN3, PPARGC1A, IGF1, SMPD1, IDUA
